Organism: Macaca mulatta
Source: Gene Ontology annotations
Aspect: biological process
Evidence codes: IEA electronic annotation; ISS sequence or structural similarity

Genes annotated directly (1):
- LILRB1 (leukocyte immunoglobulin like receptor B1): involved in, ISS

Genes annotated directly: involved in, IEA (12):
AGER, CD274, DLL1, FOXP3, IL12B, IL23A, IL23R, PDCD1LG2, THBS1, TNFRSF21, TRIB2, VSIR

GO term: negative regulation of interleukin-10 production
Any process that stops, prevents, or reduces the frequency, rate, or extent of interleukin-10 production.
Identifier: GO:0032693
Synonyms: down regulation of interleukin-10 production; down-regulation of interleukin-10 production; downregulation of interleukin-10 production; negative regulation of IL-10 production
Parent terms: is a negative regulation of cytokine production; is a regulation of interleukin-10 production
Regulates: negatively regulates interleukin-10 production
